Gene list: GOBP_POSITIVE_REGULATION_OF_VIRAL_LIFE_CYCLE
Species: Homo sapiens
Database: MSigDB 2026.2.Hs, GO biological process
Description: positive regulation of viral life cycle
Exact source: GO:1903902

Members (19):
AXL, BSG, CD209, CLEC4G, FMR1, FURIN, HMGB1, KPNA2, KPNA6, LGALS1, LGALS9, P4HB, SMPD1, TMPRSS2, TMPRSS4, TSG101, TYRO3, VPS37B, VPS4A
